# BLOC1S2

Organism: Homo sapiens
Source: miEAA, NPInter mature

microRNAs (11):
hsa-miR-101-3p hsa-miR-103b hsa-miR-130a-3p hsa-miR-154-3p hsa-miR-3184-5p hsa-miR-376c-3p hsa-miR-380-3p hsa-miR-423-3p hsa-miR-432-3p hsa-miR-512-3p hsa-miR-767-3p
